Relations of Homo sapiens VSIG2 in curated interaction databases, through Pathway Commons

VSIG2 interacts with ATR (IntAct/BioGRID) [PMID 26186194, 28514442, 33961781]; CDS1 (IntAct/BioGRID) [PMID 26186194, 28514442, 33961781]; CDS2 (BioGRID) [PMID 33961781]; CHORDC1 (IntAct/BioGRID) [PMID 28514442, 33961781]; CIP2A (IntAct/BioGRID) [PMID 26186194, 28514442, 33961781]; COG2 (IntAct/BioGRID) [PMID 26186194, 28514442, 33961781]; COG3 (IntAct/BioGRID) [PMID 26186194, 28514442, 33961781]; COG4 (IntAct/BioGRID) [PMID 26186194, 28514442, 33961781]; COG5 (IntAct/BioGRID) [PMID 26186194, 28514442, 33961781]; COG6 (IntAct/BioGRID) [PMID 26186194, 28514442, 33961781]; COG7 (IntAct/BioGRID) [PMID 26186194, 28514442, 33961781]; COG8 (IntAct/BioGRID) [PMID 26186194, 28514442, 33961781]; CSE1L (BioGRID) [PMID 26186194, 33961781]; DYM (BioGRID) [PMID 26186194]; IPO7 (BioGRID) [PMID 26186194]; KIF14 (IntAct/BioGRID) [PMID 26186194, 28514442, 33961781]; LEMD3 (BioGRID) [PMID 26186194]; MTOR (IntAct/BioGRID) [PMID 26186194, 28514442, 33961781]; RAB21 (IntAct/BioGRID) [PMID 26186194, 28514442]; SAAL1 (IntAct/BioGRID) [PMID 26186194, 28514442, 33961781]; STAG2 (IntAct/BioGRID) [PMID 26186194, 28514442, 33961781]; THADA (IntAct/BioGRID) [PMID 26186194, 28514442, 33961781]; TNPO1 (IntAct/BioGRID) [PMID 26186194, 28514442, 33961781]; TNPO2 (IntAct/BioGRID) [PMID 26186194, 28514442, 33961781]; TNPO3 (IntAct/BioGRID) [PMID 26186194, 28514442, 33961781].
VSIG2 interacts with TTI1 (IntAct/BioGRID) [PMID 26186194, 28514442, 33961781]; XPO1 (BioGRID) [PMID 33961781]; XPO4 (IntAct/BioGRID) [PMID 26186194, 28514442, 33961781]; XPO5 (IntAct/BioGRID) [PMID 26186194, 28514442, 33961781]; XPO6 (IntAct/BioGRID) [PMID 26186194, 28514442, 33961781]; XPO7 (IntAct/BioGRID) [PMID 26186194, 28514442, 33961781].